Set: positive regulation of cell-matrix adhesion
Species: Homo sapiens
Database: Harmonizome dataset GO Biological Process Annotations 2023
Description: Any process that activates or increases the rate or extent of cell adhesion to an extracellular matrix. (Gene Ontology, GO_0001954)
Link: http://amigo.geneontology.org/amigo/term/GO_0001954
Set type: biological process
Association: gene-biological process associations from curated gene annotations
Measurement: association by literature curation

Genes (44):
ABL1 CCL21 CCL25 CCR7 CD36 CD3E CDH13 CDK6 CEACAM6 CIB1 COL16A1 CSF1 CX3CL1 EFEMP2 EMP2 ENC1 EPHA1 FERMT2 FUT1 GFUS GSK3B JUP KDR LIMS1 MAP4K4
MYOC NELL1 NRG1 PLEKHA2 PPM1F PTK2B PTPRJ RAC1 RIN2 ROCK1 RRAS S100A10 SFRP1 SKAP1 TEK THY1 TSC1 UTRN VEGFA
